Organism: Homo sapiens
Source: Harmonizome dataset PFOCR Pathway Figure Associations 2024
Set type: pathway
Association: protein-pathway associations extracted from figures in published literature
Measurement: association by literature curation

Genes (7):
- TRA (T cell receptor alpha locus)
- IFNG (interferon gamma)
- DAP (death associated protein)
- MTOR (mechanistic target of rapamycin kinase)
- NLK (nemo like kinase)
- INA (internexin neuronal intermediate filament protein alpha)
- TGFA (transforming growth factor alpha)

Set: PMC3145575__F3
CSR pathways for primary non-HCC hepatocytes and HCC (Huh7) cell types (Pathway Figure Optical Character Recognition, )
Study: PMC3145575
Link: https://pfocr.wikipathways.org/figures/PMC3145575__F3.html
